Gene list: PMC9249923-41467 2022 31385 MOESM4 ESM.xlsx-S1c 719 Sig Up-Uniprot Id Human
Species: Homo sapiens
Database: Enrichr library Rummagene signatures
Study: PMC9249923
Set type: gene sets mined from supplementary tables of open-access papers
Resource: https://rummagene.com/

Labelled up (453):
ATOX1, STK32B, CTR9, EFEMP1, MAP4K4, TFPI2, SMARCA1, FNBP1, ACSBG2, WASF3, ETFDH, ASAH2, CDC37, WDR97, ATP6V0C, TRAF1, CC2D2A, TTPA, GPR158, BEST1, GALK2, SULT1C4, DNM1L, RNASET2, RHBG,
UQCRH, HHAT, FBN2, PKM, ABHD8, SLCO2B1, SNX19, NRXN3, CA7, ACAD10, SPAG9, NOTCH2, ALPL, SLC5A8, DDX3X, DIP2A, MYG1, HADH, MFHAS1, PSMB4, LIMA1, DCXR, STAT5A, HYOU1, ELF3,
NEDD9, CAV1, TTPAL, SYT7, TLL2, TAOK3, CEP290, DLGAP4, TNXB, MEF2D, PSMB3, IMPDH2, KDSR, COL15A1, FANK1, GALNT10, HSP90AA1, RPL36A, CRISP3, SLC16A14, PPIG, TTC19, EIF2S1, PTPRJ, ACTN4,
HSPB1, RAB10, PARD3B, MAP2K6, LOXHD1, CHL1, DNASE2B, CFAP44, GRN, APEH, ADSS2, ANP32E, INHBE, ACP5, BANF1, PPIA, RPS21, ATP5F1E, UPP2, AFDN, LIPE, CTSC, GBE1, SMC3, PGM2,
TRAF6, GATA4, P4HB, PSMB2, ZNFX1, KLF13, LPCAT1, RPS28, MYH10, TIMCC, DUSP22, PSMD2, CFAP54, DUSP6, NUP133, RPS18, SYTL5, MTHFD1, TRAF5, PLS3, ATP5F1EP2, OTOF, FAT4, GGPS1, SYNE1,
PRKAR2A, CCT7, OPLAH, SNRPG, PGRMC2, ABAT, NRG3, EPRS1, GAD1, PSMA7, ERBB4, SOD1, CDC42, TMEM50B, PRKG1, ARHGDIA, FABP7, DIPK2A, CDC42BPB, RIPOR1, A4GNT, PTPRB, DLG1, SLC61A1, TOMM70,
SPR, PTPRD, SLC30A1, NFS1, NPC2, MTHFR, BIRC3, NUDC, SDCBP, SBSPON, ACADS, RPL34, THOP1, LASP1, MFN2, KLK13, ITIH1, NCALD, DYNLL1, YBX3, MAT2A, NYNRIN, CPA2, OTC, TLCD4,
GABRB3, HSP90B2P, CHAF1A, DBI, ULK2, ACSF2, ANXA7, PSMA6, SLC17A5, ACACA, TMEM184C, ALDH3B1, COQ6, METTL27, MRC1, TYMP, BIN1, AGPAT5, GALNT1, ZNF346, ARF1, PM20D2, LMLN, RNASEH1, PTPN13,
PTPRG, TPM1, CALU, MIB1, SNRPGP15, EPN1, RTP3, UBA52, MUC19, PPIB, PSMB1, RPL6, GSPT1, TSPAN3, ABR, ELOVL4, KCND2, NPEPPS, NDUFB9, CTRL, ATP7B, SPTBN1, TAGLN3, PCDH1, EHD1,
ASNS, DOK3, SNX25, RERG, HCK, UQCRHL, ITGA3, EHMT2, CTSV, ST13P5, NDRG1, PATJ, CNFN, RGL1, DNAJC7, RIMS2, SLC25A20, ELOVL3, EIF5A, STK38L, TNXA, ABHD3, DLC1, PIM1, RNF41,
CPS1, FTH1, HTR1A, ACSS1, CARS1, H2BC13, MFGE8, APLP2, STXBP2, LIMD2, TYMS, DNAJB1, PFKP, PFKM, LIAS, CDIP1, TUBA8, NHERF1, RPH3A, PTPRH, CRYZ, MB, INPP5A, ACSS3, CTSS,
ACADVL, DDR2, GLOD4, EPB41L3, CTNNA1, PTDSS2, SH3D19, RFK, NAGPA, TLN1, PDIA6, PI16, PAXIP1, HAL, B3GALT5, KANK1, SNX33, DLL1, ANK3, HUNK, CYP2J2, GCSH, UBA1, ERP29, ASIC2,
NARS1, GAB1, ATP1B4, DPY19L3, PTEN, MYRIP, PDLIM7, SRP14, PLA2G15, NEDD4L, PGLYRP3, GLTP, GATM, ARAP2, GNPDA2, MIB2, ARL4C, SIK2, HSPA4L, RASGRF1, HDHD5, NDUFB3, SFI1, NPR2, DNAH10,
DNAH17, CSTA, SPCS2, L3HYPDH, PHKA2, DNAH5, ADD1, PCDH11X, KY, MUC6, PTDSS1, COX17, B3GALT1, CTSL, PRKCB, ALDH18A1, ST13P4, BUD31, SLC2A1, ATP1B1, SLC22A6, SEC61A1, MSRA, SMTN, SLC25A15,
PSMB5, PSMA2, SOAT1, FKBP2, P2RX4, MRPL54, DDX46, RASSF1, TRAF3, UBB, GPT2, EPB41L2, MYL1, MYL12B, MSN, EGR4, ZDHHC2, UBE2M, SLC52A3, IGFALS, FKRP, CTSF, MAP3K4, TARDBP, GIGYF2,
ETFB, RAB13, ADAM9, MOGS, ARIH1, SULT1C3, DNAJC3, EIF5AL1, CAP2, UBXN1, CALR, ADAMTSL1, CCAR1, CHDH, RAC1, TFPI, TSPAN18, ABCF3, TPM3, GLI3, LMNB2, CRELD1, PLXNB2, HSPA8, DST,
TRIM71, KIF21B, TUBA1A, PTPRN, ALDH2, HSPE1, PRKAR1A, ALMS1, HSP90B1, PSMB6, MAPK14, PLSCR1, ANKZF1, ETNPPL, PSMD13, MLEC, CMC1, HSP90AA4P, IFT38, AXIN2, IARS1, ERO1B, FGD4, PCDH11Y, LAMA2,
SF3B5, GPSM2, RALA, SRGAP3, CTSA, SUSD2, ACTN1, PPP1R7, MYL12A, SLC25A10, SURF1, BEST3, ST13, OAT, HSPA5, ACAP1, CANX, PSAP, CD180, CALML5, PGLYRP1, RAB5A, FKBP1B, MBOAT2, SEMA5B,
VAMP3, BAK1, SLC6A3
